Organism: Homo sapiens
Source: Harmonizome dataset CTD Gene-Disease Associations
Set type: disease
Association: gene-disease associations by manual literature curation
Measurement: association by literature curation

Genes (11):
- CYP2D6 (cytochrome P450 family 2 subfamily D member 6 (gene/pseudogene))
- HTR2C (5-hydroxytryptamine receptor 2C)
- SLC6A4 (solute carrier family 6 member 4)
- BDNF (brain derived neurotrophic factor)
- HTR2A (5-hydroxytryptamine receptor 2A)
- CYP3A4 (cytochrome P450 family 3 subfamily A member 4)
- DRD2 (dopamine receptor D2)
- CASP7 (caspase 7)
- NR0B2 (nuclear receptor subfamily 0 group B member 2)
- HTR1A (5-hydroxytryptamine receptor 1A)
- FNDC4 (fibronectin type III domain containing 4)

Set: REM Sleep Behavior Disorder
A sleep disorder that involves abnormal behavior including the acting out of violent or dramatic dreams during the sleep phase with rapid eye movement. (Human Disease Ontology, DOID_9091)
Link: http://ctdbase.org/detail.go?type=disease&acc=MESH:D020187
